Organism: Nakaseomyces glabratus CBS 138
Source: Gene Ontology annotations
Aspect: biological process
Evidence codes: IEA electronic annotation

Genes annotated directly (1):
- CAGL0H06281g: acts upstream of or within, IEA

Further genes annotated to more specific terms (5):
- CAGL0J05632g
- CAGL0M11396g
- KAR3 (Kar3p)
- CAGL0K12892g
- CAGL0M07898g

GO term: establishment or maintenance of cytoskeleton polarity
Any cellular process that results in the specification, formation or maintenance of polarized cytoskeletal structures.
Identifier: GO:0030952
Parent terms: is a cytoskeleton organization; is a establishment or maintenance of cell polarity
Child terms with annotated genes: establishment or maintenance of actin cytoskeleton polarity (3); establishment or maintenance of microtubule cytoskeleton polarity (2)
